# rno-miR-540-5p

Organism: Rattus norvegicus
Source: miRDB v6.0
Method: targets predicted by MirTarget, scored from 50 to 100; a score above 80 is most likely real

Predicted targets, score 80 to 90 (11):
- Tfe3 (transcription factor binding to IGHM enhancer 3)
- Wipf1 (WAS/WASL interacting protein family, member 1)
- Tbl1xr1 (TBL1X/Y related 1)
- Eif4enif1 (eukaryotic translation initiation factor 4E nuclear import factor 1)
- Kcnj16 (potassium inwardly-rectifying channel, subfamily J, member 16)
- Col11a2 (collagen type XI alpha 2 chain)
- Tardbp (TAR DNA binding protein)
- Nhej1 (nonhomologous end-joining factor 1)
- Gzf1 (GDNF-inducible zinc finger protein 1)
- Ankrd10 (ankyrin repeat domain 10)
- Sp6 (Sp6 transcription factor)

Predicted targets, score 90 to 100 (1):
Adss2
